# AACAGCA

Organism: Sus scrofa
Source: miEAA, miRBase Seed family mature

microRNAs (1):
ssc-miR-21-3p
